Organism: Homo sapiens
Source: Enrichr library MAGNET 2023
Set type: genes differentially expressed in disease samples or models against controls
Resource: https://magnet-winterlab.herokuapp.com/

Genes (277):
AAK1, ABLIM1, ABTB2, ACOT7, ADAP1, ADD3, AGPAT3, AHNAK, ALDH7A1, ANKRD11, ANKRD17, APBB1IP, ARHGAP25, ARID4B, ARID5A, ARID5B, AS3MT, ASF1B, ATP1B1, ATP2A3, ATP6V0D1, ATP8B2, BCL2L11, BCL9L, BIRC3,
BIRC6, BLVRA, BOLL, CAPN1, CARD6, CASP1, CAST, CCL5, CCNB1, CD160, CD2, CD27, CD53, CD55, CD7, CDC42, CLNK, CMAHP, CNN2, CNOT12, COBLL1, CRIM1, CTSD, CTSW, CUL9,
CXCL10, CYBA, CYFIP2, DBNDD2, DDX5, DENND1C, DENND2D, DHRS3, DNAJA4, DOCK10, DOCK2, DOK2, DUSP22, DYNC1H1, EEIG1, EFHD2, EGLN3, EIF3F, EIF4ENIF1, ELK3, EP400, EPSTI1, ETS1, EVL, EXOC6,
EXOSC2, EYA2, FAAH, FAM168B, FAM184A, FBXO5, FCER1G, FOXJ1, FOXO1, FXYD5, FYB1, FYN, GALC, GCH1, GGH, GIMAP1, GIMAP5, GIMAP6, GIMAP7, GLIPR1, GLIPR2, GMFG, GNPDA2, GPR18, GRAMD1B,
GRAP, GRK6, GSTM4, GZMA, GZMM, HCST, HIVEP2, HPRT1, IER5, IGF2R, IKBKE, IL10RA, IL16, IL2RB, IRF1, IRF2, ITGAX, ITGB1, ITGB2, ITIH5, JAK1, JMY, KBTBD11, KCNIP3, KDM2A,
KIF21B, KLF2, KLF6, KLRK1, LCK, LFNG, LIMD2, LPAR6, LPCAT4, LPIN1, LRRC1, LRRC8C, LSM14A, LUZP1, LYSMD2, MACF1, MAGED2, MALAT1, MALT1, MAP3K5, MAPRE1, MED30, MFSD6, MGAT4A, MLLT6,
MRPS26, MUTYH, MYL11, NCBP1, NDUFA10, NEURL3, NFAT5, NFATC1, NFATC3, NFIL3, NFKBIE, NKG7, NLRX1, NMD3, NR3C1, NRGN, OSBPL3, PACS1, PARP3, PCGF2, PDCD11, PDCD6IP, PECAM1, PFDN5, PGLYRP2,
PHF3, PIK3R5, PIM2, PLD3, PLEKHA2, PLEKHG2, POLE, PPP1R12A, PPP3CC, PRIM2, PRKAG1, PRKCB, PRKCH, PRR13, PSMB10, PSMD11, PSMD12, PTPN18, PTPN22, PTPN7, PTPRCAP, RAB19, RAB27A, RAB2A, RAC2,
RAPGEF2, RARG, RASAL3, RECK, RELB, RFTN1, RGS14, RNPEPL1, RPL32, RPS11, RPS3, S100A10, SAMD10, SAT1, SATB1, SBNO1, SELL, SEMA4A, SESN3, SH2D2A, SH3BGRL3, SH3GLB1, SHISA5, SIRT7, SKIL,
SLC25A23, SLC2A1, SLC35E4, SLC43A2, SLC66A3, SMAP2, SMARCC1, SOCS1, SP110, SPATA13, SRI, SSH1, STAT1, STAT4, STT3B, SUSD3, TAPBPL, TBL1X, TCF12, TCF19, TCF7, THAP3, THY1, TIPE2, TJP3,
TNFRSF18, TNFSF9, TNIP1, TNRC18, TNRC6A, TNRC6B, TRAF3IP2, TRAF3IP3, TRIM8, TSPAN5, TUBA1C, TUBB6, TXNDC16, TYROBP, UGT1A1, VASP, VOPP1, XCL1, XRN2, ZBED3, ZBTB1, ZBTB16, ZBTB38, ZC3HAV1, ZFHX2,
ZKSCAN1, ZYX

Gene set: Lymphoid 19 Paul Et Al. 2015
